CHRNA10 (Homo sapiens): relations recorded in MSigDB transcription factor motif sets

CHRNA10 has its expression controlled by POU1F1; RUNX1.